Neurodegeneration with brain iron accumulation
Homo sapiens, PanelApp Australia gene panels (green: diagnostic grade; amber: borderline; red: low evidence)

This panel contains genes that are associated with neurodegeneration with brain iron accumulation (NBIA) disorders. Depending on the clinical features present, consider applying additional panels such as the Dystonia Superpanel or Mitochondrial Disorders, which contain overlapping differential diagnoses.

Parent terms: is a Neurology and neurodevelopmental disorders

Genes on the panel (24):
- DCAF17 (DDB1 and CUL4 associated factor 17): green, (biallelic; Woodhouse-Sakati syndrome)
- FA2H (fatty acid 2-hydroxylase): green, (biallelic; Fatty acid hydroxylase-associated neurodegeneration (FAHN))
- REPS1 (RALBP1 associated Eps domain containing 1): red, (biallelic; Neurodegeneration with brain iron accumulation 7 , MIM#	617916) PMID:29395073 PMID:40788509
- BCAS3 (BCAS3 microtubule associated cell migration factor): green, (biallelic; Hengel-Maroofian-Schols syndrome, MIM# 619641) PMID:34981858
- COASY (Coenzyme A synthase): green, (biallelic; OMIM 618266); COASY protein-associated neurodegeneration (CoPAN)
- SLC27A3 (solute carrier family 27 member 3): red, (biallelic; Inherited neurodegenerative disorder, MONDO:0024237, SLC27A3-related)
- THAP1 (THAP domain containing 1): amber, (monoallelic; cervical dystonia; dystonia) PMID:38094642 PMID:33665847
- AP1S2 (adaptor related protein complex 1 subunit sigma 2): amber, (x-linked; Pettigrew syndrome, MIM# 304340) PMID:23756445
- C19orf12 (chromosome 19 open reading frame 12): green, (both monoallelic and biallelic; Mitochondrial membrane protein-associated neurodegeneration (MPAN); Neurodegeneration with brain iron accumulation 4, MIM# 614298) PMID:33688131 PMID:21981780
- PLA2G6 (phospholipase A2 group VI): green, (biallelic; PLA2G6-associated neurodegeneration (PLAN))
- CP (ceruloplasmin): green, (biallelic; Aceruloplasminemia)
- ATP7B (ATPase copper transporting beta): amber, (biallelic; Wilson disease, MIM# 277900) PMID:27543917 PMID:28376267
- AFG3L2 (AFG3 like matrix AAA peptidase subunit 2): red, (both monoallelic and biallelic; Spastic ataxia 5, autosomal recessive, MIM# 614487; Spinocerebellar ataxia 28, MIM# 610246) PMID:32237276
- WDR45 (WD repeat domain 45): green, (x-linked; Beta-propeller protein-associated neurodegeneration (BPAN))
- AP4M1 (adaptor related protein complex 4 subunit mu 1): amber, (biallelic; Spastic paraplegia 50, autosomal recessive, MIM# 612936) PMID:29473051
- FTL (ferritin light chain): green, (monoallelic; Neuroferritinopathy)
- DDHD1 (DDHD domain containing 1): red, (biallelic; spastic paraplegia; sensory neuropathy) PMID:28818478
- FTH1 (ferritin heavy chain 1): green, (monoallelic; Neurodegeneration with brain iron accumulation 9, MIM# 620669) PMID:37660254
- GTPBP2 (GTP binding protein 2): amber, (biallelic; Jaberi-Elahi syndrome, MIM# 617988) PMID:26675814 PMID:29449720
- SCP2 (sterol carrier protein 2): amber, (biallelic; Leukoencephalopathy with dystonia and motor neuropathy, MIM#613724; Neurodegeneration with brain iron accumulation) PMID:26497993 PMID:16685654
- PANK2 (pantothenate kinase 2): green, (biallelic; Pantothenate kinase-associated neurodegeneration (PKAN))
- PSEN1 (presenilin 1): red, (monoallelic; Neurodegeneration with brain iron accumulation; Frontotemporal dementia, MIM# 600274) PMID:28664294
- ATP13A2 (ATPase cation transporting 13A2): green, (biallelic; Kufor-Rakeb syndrome (OMIM 606693)) PMID:22743658 PMID:23447832
- SQSTM1 (sequestosome 1): red, (biallelic; ataxia; dystonia) PMID:27545679
